Organism: Sus scrofa
Source: Gene Ontology annotations
Aspect: biological process
Evidence codes: IBA biological aspect of ancestor; IEA electronic annotation

Genes annotated directly (1):
- BOLL (boule homolog, RNA binding protein): involved in, IBA

Genes annotated directly: involved in, IEA (8):
ADARB2, ANGEL2, ELAVL4, MAPKAPK2, MYD88, RBM47, TARDBP, TIRAP

GO term: 3'-UTR-mediated mRNA stabilization
An mRNA stabilization process in which one or more RNA-binding proteins associate with the 3'-untranslated region (UTR) of an mRNA.
Identifier: GO:0070935
Synonyms: 3'-untranslated region-mediated mRNA stabilization
Parent terms: is a mRNA stabilization
